# myotube differentiation (GO:0014902)

Organism: Rattus norvegicus
Source: miEAA, GO Annotations indirect mature

microRNAs (5):
rno-let-7a-5p, rno-miR-181a-5p, rno-miR-18a-5p, rno-miR-21-5p, rno-miR-34a-5p
